Phenotype: decreased length of hindlimb digit
Species: Xenopus tropicalis
Database: Xenbase phenotype annotations
Description: Decreased length or shortening of the hindlimb digit.
Identifier: XPO:0103571
Synonyms: short hindlimb digit

Genes whose perturbation gives this phenotype (2):
- ift172 (intraflagellar transport 172): CRISPR PMID:34548398
- ift80 (intraflagellar transport 80): CRISPR PMID:34548398
